Organism: Homo sapiens
Source: Human Phenotype Ontology gene annotations

Genes with this phenotype in their diseases (3):
- DVL1 (dishevelled segment polarity protein 1): autosomal dominant Robinow syndrome 1 (OMIM:180700)
- ROR2 (ROR family WNT receptor 2): autosomal recessive Robinow syndrome (OMIM:268310)
- WNT5A (Wnt family member 5A): autosomal dominant Robinow syndrome 1 (OMIM:180700)

Phenotype: Right ventricular outlet tract obstruction
An obstruction to the forward flow of blood in the outflow tract of the right ventricle.
Identifier: HP:0001705
Synonyms: Right ventricular outlet obstruction
Parent terms: is a Abnormal right ventricular function
